Relations of Homo sapiens ELAVL4 in curated interaction databases, through Pathway Commons

ELAVL4 interacts with ADAMTS18 (BioGRID) [PMID 33961781]; ADAR (BioGRID) [PMID 32433965]; ADARB1 (BioGRID) [PMID 32433965]; ATP8B4 (BioGRID) [PMID 33961781]; BEX3 (IntAct) [PMID 32814053]; BEX5 (IntAct) [PMID 32814053]; CCDC140 (BioGRID) [PMID 33961781]; CDK5RAP2 (IntAct) [PMID 35709258]; CEP135 (IntAct) [PMID 35709258]; CEP63 (IntAct) [PMID 35709258]; COPS3 (IntAct) [PMID 32814053]; CSNK2A1 (BioGRID) [PMID 33961781]; DCLRE1B (IntAct) [PMID 32814053]; DGUOK (IntAct/BioGRID) [PMID 26186194, 28514442, 33961781]; E4F1 (BioGRID) [PMID 33961781]; ELAVL2 (HPRD) [PMID 12384599]; EMILIN1 (IntAct) [PMID 32814053]; EWSR1 (IntAct/BioGRID/HPRD) [PMID 16189514]; EYA3 (IntAct) [PMID 32814053]; FAU (BioGRID) [PMID 33961781]; FBXW11 (IntAct/BioGRID) [PMID 28514442, 33961781]; FOXD4L6 (IntAct) [PMID 32814053]; GAP43 (HPRD) [PMID 12034726]; GOLGA8A (BioGRID) [PMID 33961781]; H2AB2 (BioGRID) [PMID 33961781].
ELAVL4 interacts with H2AB3 (BioGRID) [PMID 33961781]; IGF2BP1 (BioGRID) [PMID 15086518]; KDM1A (IntAct) [PMID 32814053]; MAPT (IntAct) [PMID 35063084]; MEAF6 (IntAct) [PMID 32814053]; MED28 (IntAct) [PMID 32814053]; MRTFA (IntAct) [PMID 32814053]; MSRB2 (IntAct) [PMID 32814053]; MYC (BioGRID) [PMID 35013218]; MYCN (BioGRID) [PMID 35013218]; NETO2 (IntAct) [PMID 32814053]; NFX1 (HPRD) [PMID 15358174]; NSMCE2 (IntAct) [PMID 32814053]; NTRK1 (BioGRID) [PMID 25921289]; NXF1 (BioGRID) [PMID 15358174]; PALMD (IntAct) [PMID 32814053]; PHF20L1 (IntAct/BioGRID) [PMID 21988832]; PIAS1 (IntAct) [PMID 32814053]; PNRC2 (BioGRID) [PMID 33961781]; PPT1 (BioGRID) [PMID 26217791]; PRKACA (IntAct) [PMID 32814053]; RAD23A (IntAct) [PMID 32814053]; RIPPLY2 (IntAct) [PMID 32814053]; RNF111 (IntAct) [PMID 32814053]; RNF112 (IntAct) [PMID 32814053].
ELAVL4 interacts with RNF41 (BioGRID) [PMID 33961781]; RPL19 (BioGRID) [PMID 33961781]; RPL26L1 (BioGRID) [PMID 33961781]; RYBP (IntAct) [PMID 32814053]; SAP30 (IntAct) [PMID 32814053]; SART3 (IntAct/BioGRID) [PMID 28514442, 33961781]; SKIC8 (IntAct) [PMID 32814053]; SPATA2L (IntAct) [PMID 32814053]; STAU1 (IntAct/BioGRID) [PMID 28514442, 33961781]; SYNCRIP (IntAct/BioGRID) [PMID 28514442, 33961781]; TERF2 (IntAct) [PMID 32814053]; TGFBR2 (IntAct) [PMID 32814053]; TM6SF1 (IntAct) [PMID 32814053]; TMT1A (IntAct) [PMID 32814053]; TRIM67 (BioGRID) [PMID 36215168]; TTC33 (IntAct) [PMID 32814053]; TUB (BioGRID) [PMID 33961781]; VCP (IntAct/BioGRID) [PMID 27762274, 32814053]; VSX2 (IntAct) [PMID 32814053]; ZC3H11A (BioGRID) [PMID 33961781]; ZKSCAN8 (IntAct) [PMID 32814053]; ZNF232 (IntAct) [PMID 32814053]; ZNF436 (IntAct) [PMID 32814053]; ZNF639 (IntAct) [PMID 32814053].